Gene-disease associations from all sources, text mining included, DisGeNET
Organism: Homo sapiens

CARDIOMYOPATHY, FAMILIAL HYPERTROPHIC, 25: TCAP
CARDIOMYOPATHY, FAMILIAL HYPERTROPHIC, 26: FLNC
CARDIOMYOPATHY, FAMILIAL HYPERTROPHIC, 3 (disorder): TPM1
CARDIOMYOPATHY, FAMILIAL HYPERTROPHIC, 4, SUSCEPTIBILITY TO: MYBPC3
CARDIOMYOPATHY, FAMILIAL HYPERTROPHIC, 6 (disorder): PRKAG2
CARDIOMYOPATHY, FAMILIAL HYPERTROPHIC, 7: TNNI3
CARDIOMYOPATHY, FAMILIAL HYPERTROPHIC, 8: MYL3
CARDIOMYOPATHY, FAMILIAL HYPERTROPHIC, 9: TTN, TTN-AS1
CARDIOMYOPATHY, FAMILIAL RESTRICTIVE, 3 (disorder): TNNT2
CARDIOMYOPATHY, FAMILIAL RESTRICTIVE, 4: MYPN
CARDIOMYOPATHY, FAMILIAL RESTRICTIVE, 5: FLNC
CARDIOMYOPATHY, FAMILIAL, WITH CONDUCTION DISTURBANCE: NPPA, SCN5A, GJA5, LMNA, GJC1
CARDIOMYOPATHY, FATAL: TRNI
CARDIOMYOPATHY, HYPERTROPHIC, MIDVENTRICULAR, DIGENIC: MYH7
CARNITINE PALMITOYLTRANSFERASE II DEFICIENCY, INFANTILE: CPT2
CARNITINE PALMITOYLTRANSFERASE II DEFICIENCY, LATE-ONSET: CPT2
CARNITINE PALMITOYLTRANSFERASE II DEFICIENCY, LETHAL NEONATAL: CPT2
CAROTENOIDS, PLASMA LEVEL OF, QUANTITATIVE TRAIT LOCUS 1: BCO1
CARPAL TUNNEL SYNDROME, FAMILIAL: TTR
CARPENTER SYNDROME 1: RAB23, MEGF8
CARPENTER SYNDROME 2: MEGF8
CATARACT 11, POSTERIOR POLAR: PITX3
CATARACT 11, POSTERIOR POLAR, WITH MICROPHTHALMIA AND NEURODEVELOPMENTAL ABNORMALITIES: PITX3
CATARACT 12, MULTIPLE TYPES: BFSP2, BFSP2-AS1
CATARACT 13 WITH ADULT i PHENOTYPE: GCNT2
CATARACT 15, MULTIPLE TYPES: MIP
CATARACT 16, MULTIPLE TYPES: CRYAB
CATARACT 17, MULTIPLE TYPES: CRYBB1
CATARACT 18, AUTOSOMAL RECESSIVE: FYCO1
CATARACT 19, MULTIPLE TYPES: LIM2
CATARACT 2, COPPOCK-LIKE: CRYGC
CATARACT 2, MULTIPLE TYPES: CRYGC, CRYBB2, CRYGD
CATARACT 20, MULTIPLE TYPES: CRYGS
CATARACT 21, MULTIPLE TYPES: MAF
CATARACT 23, MULTIPLE TYPES: CRYBA4
CATARACT 30: VIM, VIM-AS1
CATARACT 32, MULTIPLE TYPES: CTNNB1
CATARACT 33, MULTIPLE TYPES: BFSP1
CATARACT 36: TDRD7
CATARACT 38: AGK
